GO0006417 regulation of translation
Mus musculus, miEAA, miRWalk GO mature

microRNAs (34):
- mmu-miR-297a-5p
- mmu-miR-124-3p
- mmu-miR-19b-3p
- mmu-miR-190a-5p
- mmu-miR-34b-5p
- mmu-miR-709
- mmu-miR-9-5p
- mmu-miR-1a-3p
- mmu-miR-425-5p
- mmu-miR-135a-5p
- mmu-miR-451a
- mmu-miR-17-5p
- mmu-miR-362-5p
- mmu-miR-101a-3p
- mmu-miR-136-5p
- mmu-miR-181a-5p
- mmu-miR-324-3p
- mmu-miR-301b-3p
- mmu-miR-26a-5p
- mmu-miR-340-5p
- mmu-miR-30e-5p
- mmu-miR-149-5p
- mmu-miR-541-5p
- mmu-miR-15a-5p
- mmu-miR-758-3p
- mmu-miR-132-3p
- mmu-miR-134-5p
- mmu-let-7b-5p
- mmu-miR-223-3p
- mmu-miR-16-5p
- mmu-mir-132
- mmu-miR-30a-5p
- mmu-miR-7b-5p
- mmu-miR-20a-5p
